external side of plasma membrane (GO:0009897)
Mus musculus, miEAA, GO Annotations indirect mature

microRNAs (385):
mmu-let-7a-5p, mmu-let-7b-5p, mmu-let-7e-5p, mmu-let-7i-5p, mmu-miR-101a-3p, mmu-miR-105, mmu-miR-106a-5p, mmu-miR-106b-5p, mmu-miR-10a-5p, mmu-miR-10b-5p, mmu-miR-1187, mmu-miR-1188-5p, mmu-miR-1190, mmu-miR-1192, mmu-miR-1194, mmu-miR-1195, mmu-miR-1198-5p, mmu-miR-1199-5p, mmu-miR-122-5p, mmu-miR-1224-5p, mmu-miR-124-3p, mmu-miR-124-5p, mmu-miR-125a-5p, mmu-miR-125b-5p, mmu-miR-126a-3p,
mmu-miR-126a-5p, mmu-miR-127-3p, mmu-miR-128-3p, mmu-miR-129-1-3p, mmu-miR-129-2-3p, mmu-miR-129-5p, mmu-miR-130a-3p, mmu-miR-130b-3p, mmu-miR-134-5p, mmu-miR-135b-5p, mmu-miR-136-5p, mmu-miR-137-3p, mmu-miR-140-5p, mmu-miR-142a-3p, mmu-miR-142a-5p, mmu-miR-144-3p, mmu-miR-146a-5p, mmu-miR-148a-3p, mmu-miR-148b-3p, mmu-miR-149-5p, mmu-miR-150-5p, mmu-miR-151-5p, mmu-miR-152-3p, mmu-miR-153-3p, mmu-miR-155-5p,
mmu-miR-15a-5p, mmu-miR-15b-5p, mmu-miR-16-5p, mmu-miR-17-5p, mmu-miR-181a-5p, mmu-miR-181b-5p, mmu-miR-181c-5p, mmu-miR-181d-5p, mmu-miR-182-5p, mmu-miR-184-3p, mmu-miR-1843a-5p, mmu-miR-1892, mmu-miR-1894-5p, mmu-miR-1896, mmu-miR-1897-5p, mmu-miR-1902, mmu-miR-1903, mmu-miR-1904, mmu-miR-1906, mmu-miR-1907, mmu-miR-190a-5p, mmu-miR-1912-3p, mmu-miR-1927, mmu-miR-1928, mmu-miR-1931,
mmu-miR-1934-5p, mmu-miR-193b-3p, mmu-miR-194-5p, mmu-miR-1941-3p, mmu-miR-1941-5p, mmu-miR-1943-5p, mmu-miR-1949, mmu-miR-1953, mmu-miR-1954, mmu-miR-1955-3p, mmu-miR-1958, mmu-miR-195a-5p, mmu-miR-1960, mmu-miR-1967, mmu-miR-1968-5p, mmu-miR-196a-5p, mmu-miR-196b-5p, mmu-miR-1971, mmu-miR-1981-5p, mmu-miR-199a-3p, mmu-miR-199a-5p, mmu-miR-199b-3p, mmu-miR-19a-3p, mmu-miR-19b-3p, mmu-miR-1a-3p,
mmu-miR-1b-5p, mmu-miR-201-5p, mmu-miR-202-3p, mmu-miR-203-3p, mmu-miR-203-5p, mmu-miR-204-5p, mmu-miR-205-5p, mmu-miR-206-3p, mmu-miR-207, mmu-miR-20a-5p, mmu-miR-20b-5p, mmu-miR-210-3p, mmu-miR-211-5p, mmu-miR-212-5p, mmu-miR-2136, mmu-miR-2139, mmu-miR-214-3p, mmu-miR-216b-5p, mmu-miR-219a-5p, mmu-miR-21a-5p, mmu-miR-221-3p, mmu-miR-222-3p, mmu-miR-223-3p, mmu-miR-23a-3p, mmu-miR-23b-3p,
mmu-miR-24-3p, mmu-miR-25-3p, mmu-miR-26a-5p, mmu-miR-27a-3p, mmu-miR-27b-3p, mmu-miR-28a-5p, mmu-miR-290a-5p, mmu-miR-291a-3p, mmu-miR-291a-5p, mmu-miR-291b-5p, mmu-miR-292a-5p, mmu-miR-294-3p, mmu-miR-295-3p, mmu-miR-296-3p, mmu-miR-296-5p, mmu-miR-297a-5p, mmu-miR-297b-3p, mmu-miR-297b-5p, mmu-miR-297c-5p, mmu-miR-298-5p, mmu-miR-29a-3p, mmu-miR-301a-3p, mmu-miR-301b-3p, mmu-miR-302a-3p, mmu-miR-302b-3p,
mmu-miR-302d-3p, mmu-miR-3058-5p, mmu-miR-3064-3p, mmu-miR-3064-5p, mmu-miR-3065-5p, mmu-miR-3069-3p, mmu-miR-3072-3p, mmu-miR-3074-1-3p, mmu-miR-3077-3p, mmu-miR-3081-3p, mmu-miR-3082-5p, mmu-miR-3085-3p, mmu-miR-3087-3p, mmu-miR-3089-5p, mmu-miR-3090-3p, mmu-miR-3093-3p, mmu-miR-3095-3p, mmu-miR-3097-3p, mmu-miR-3097-5p, mmu-miR-30e-5p, mmu-miR-3100-3p, mmu-miR-3102-5p, mmu-miR-3103-3p, mmu-miR-3106-5p, mmu-miR-3108-5p,
mmu-miR-3110-5p, mmu-miR-3112-5p, mmu-miR-32-5p, mmu-miR-320-3p, mmu-miR-322-5p, mmu-miR-323-5p, mmu-miR-324-3p, mmu-miR-325-3p, mmu-miR-327, mmu-miR-328-3p, mmu-miR-329-3p, mmu-miR-33-3p, mmu-miR-33-5p, mmu-miR-331-3p, mmu-miR-331-5p, mmu-miR-335-3p, mmu-miR-335-5p, mmu-miR-337-3p, mmu-miR-338-5p, mmu-miR-339-3p, mmu-miR-339-5p, mmu-miR-340-5p, mmu-miR-342-3p, mmu-miR-343, mmu-miR-344d-3p,
mmu-miR-344e-3p, mmu-miR-345-3p, mmu-miR-3470a, mmu-miR-3470b, mmu-miR-3471, mmu-miR-3473b, mmu-miR-3473c, mmu-miR-3473d, mmu-miR-3475-3p, mmu-miR-34b-5p, mmu-miR-351-5p, mmu-miR-362-3p, mmu-miR-362-5p, mmu-miR-363-3p, mmu-miR-367-3p, mmu-miR-369-3p, mmu-miR-370-3p, mmu-miR-374b-5p, mmu-miR-374c-5p, mmu-miR-376b-3p, mmu-miR-376c-3p, mmu-miR-377-3p, mmu-miR-378a-3p, mmu-miR-381-3p, mmu-miR-384-3p,
mmu-miR-3967, mmu-miR-3969, mmu-miR-409-3p, mmu-miR-410-3p, mmu-miR-410-5p, mmu-miR-421-3p, mmu-miR-425-5p, mmu-miR-431-5p, mmu-miR-432, mmu-miR-448-3p, mmu-miR-450b-3p, mmu-miR-450b-5p, mmu-miR-451a, mmu-miR-455-5p, mmu-miR-466a-3p, mmu-miR-466a-5p, mmu-miR-466b-3p, mmu-miR-466b-5p, mmu-miR-466c-3p, mmu-miR-466c-5p, mmu-miR-466d-3p, mmu-miR-466d-5p, mmu-miR-466e-3p, mmu-miR-466e-5p, mmu-miR-466f,
mmu-miR-466f-3p, mmu-miR-466f-5p, mmu-miR-466g, mmu-miR-466h-3p, mmu-miR-466h-5p, mmu-miR-466i-3p, mmu-miR-466i-5p, mmu-miR-466j, mmu-miR-466k, mmu-miR-466l-3p, mmu-miR-466l-5p, mmu-miR-466m-3p, mmu-miR-466m-5p, mmu-miR-466n-3p, mmu-miR-466n-5p, mmu-miR-466o-3p, mmu-miR-466o-5p, mmu-miR-466p-3p, mmu-miR-466p-5p, mmu-miR-466q, mmu-miR-467e-5p, mmu-miR-467f, mmu-miR-467g, mmu-miR-467h, mmu-miR-470-5p,
mmu-miR-471-3p, mmu-miR-486a-5p, mmu-miR-486b-5p, mmu-miR-488-3p, mmu-miR-493-3p, mmu-miR-495-3p, mmu-miR-497a-5p, mmu-miR-503-5p, mmu-miR-505-5p, mmu-miR-509-5p, mmu-miR-5098, mmu-miR-5099, mmu-miR-5101, mmu-miR-5108, mmu-miR-511-3p, mmu-miR-5110, mmu-miR-5113, mmu-miR-5114, mmu-miR-5116, mmu-miR-5120, mmu-miR-5124a, mmu-miR-5125, mmu-miR-5127, mmu-miR-5128, mmu-miR-5129-5p,
mmu-miR-5133, mmu-miR-5135, mmu-miR-539-3p, mmu-miR-541-5p, mmu-miR-542-3p, mmu-miR-543-3p, mmu-miR-544-3p, mmu-miR-546, mmu-miR-568, mmu-miR-574-5p, mmu-miR-582-5p, mmu-miR-590-3p, mmu-miR-592-5p, mmu-miR-599, mmu-miR-654-3p, mmu-miR-665-3p, mmu-miR-666-3p, mmu-miR-669a-5p, mmu-miR-669b-5p, mmu-miR-669c-3p, mmu-miR-669e-5p, mmu-miR-669f-3p, mmu-miR-669f-5p, mmu-miR-669h-3p, mmu-miR-669i,
mmu-miR-669j, mmu-miR-669k-3p, mmu-miR-669l-5p, mmu-miR-669m-3p, mmu-miR-669m-5p, mmu-miR-669n, mmu-miR-669p-5p, mmu-miR-672-3p, mmu-miR-673-3p, mmu-miR-673-5p, mmu-miR-674-5p, mmu-miR-675-3p, mmu-miR-677-5p, mmu-miR-680, mmu-miR-682, mmu-miR-684, mmu-miR-687, mmu-miR-690, mmu-miR-692, mmu-miR-693-5p, mmu-miR-694, mmu-miR-696, mmu-miR-6973a-3p, mmu-miR-698-3p, mmu-miR-7013-3p,
mmu-miR-703, mmu-miR-705, mmu-miR-706, mmu-miR-708-5p, mmu-miR-709, mmu-miR-712-5p, mmu-miR-713, mmu-miR-717, mmu-miR-741-3p, mmu-miR-742-3p, mmu-miR-743a-3p, mmu-miR-743b-3p, mmu-miR-744-5p, mmu-miR-758-3p, mmu-miR-759, mmu-miR-760-5p, mmu-miR-761, mmu-miR-762, mmu-miR-764-5p, mmu-miR-770-3p, mmu-miR-7a-5p, mmu-miR-7b-5p, mmu-miR-802-5p, mmu-miR-804, mmu-miR-876-3p,
mmu-miR-876-5p, mmu-miR-880-3p, mmu-miR-883a-5p, mmu-miR-9-5p, mmu-miR-92a-3p, mmu-miR-92b-3p, mmu-miR-93-5p, mmu-miR-96-3p, mmu-miR-98-5p, mmu-miR-99b-5p
